Organism: Mus musculus
Source: Enrichr library Allen Brain Atlas
Set type: genes expressed above or below the brain average in a brain structure
Resource: http://www.brain-map.org/

Up-regulated or higher (301):
Abra, Adamts16, Adss1, Agtr2, Aldh1a1, Aldh1l1, Alk, Amtn, Angptl1, Angptl3, Ankrd34b, Ano10, Anxa10, Ap1m1, Ap2m1, Apc2, Arhgap29, Atp7b, Avl9, B3gat3, Bbs4, Bcas1, Bnip2, C12ORF5, C1ORF159,
C1ORF233, C1ql2, C2ORF43, C6ORF141, C6ORF163, C8ORF76, C9ORF135, C9orf72, C9ORF9, Cables2, Casp9, Cast, Ccdc51, Ccdc89, Ccdc93, Cd3g, Cd48, Cdc37l1, Cdc7, Cep43, Cetn1, Chaf1b, Chdh, Chrna4, Chrnb3,
Clgn, Clic6, Clptm1l, Cmklr2, Cnst, Coasy, Copg2, Coq7, Crybb2, Cxcl16, CYP2F1, Cyp2s1, Dbx1, Dck, Dcp2, Ddc, Ddt, Ddx47, Depdc1b, Dguok, Dnaaf10, Dnpep, Drc2, Drd2, Eaf1,
Ebna1bp2, Edn3, Eif2b5, Emilin3, En1, Endog, Ercc6l, Esrrb, Esrrg, Esyt1, Exd1, Exosc4, Fam169a, Fam184a, Fam81b, Fam98c, Fbxw10, Fnip2, Foxa1, Fsip2, Fyttd1, Gch1, Gem, Glrx, Glrx5,
Gltpd2, Gsdmd, Gsdme, Gtf3c6, Gucy2c, Hectd3, Hgsnat, Hhatl, Hoxb6, Hps3, Hsf2bp, Iars2, Igsf10, Il1b, Il1rl1, Il22ra1, Ints2, Ints4, Invs, Iqcj, Irf6, Iscu, Isg20, Isl2, Kank4,
Kcna3, Kcnd3, Kcng4, Kcns3, Kctd9, Kif3a, Kifc3, Klhl1, Lefty2, Lipa, Lix1, Lrrc24, Lrrc27, Lrrc3b, Lrrc61, Lrrcc1, Lsm5, Mageh1, Mark4, Mboat1, Megf11, Micos10, Mif, Minar1, Mix23,
Mkrn2, Mob2, Mos, Mrpl1, Mrpl18, Mrpl19, Mrpl21, Mrpl9, Mrps27, Msh2, Mtor, Mttp, Myof, Myom2, Mzt1, Naa50, Nanos3, Nap1l4, Nckipsd, Ndufa3, Nit2, Nkrf, Nlrp12, Npas1, Npas3,
Nr2e3, Nrip2, Nsmaf, Nsun4, Ntaq1, Ntn1, Ntsr1, Ogdhl, Or51b6, P2rx5, Panx1, Paqr4, Paqr5, Pcdhb4, Pdcd2, Pdcl3, Pde7a, Phb1, Phospho2, Pigl, Plekha8, Pms1, Pnpo, Poc1b, Ppie,
Ppih, Pptc7, Prdx2, Prpsap1, Prss21, Psmd5, Ptcd2, Ptger2, Pttg1, Qrsl1, Rap2c, Rassf5, Rbpj, Rchy1, Recql, Recql5, Ret, Rhoq, Ric3, Rida, Rimkla, Ripk3, Rnd1, Rnd2, Rragb,
Rrp12, Rtn2, Sdccag8, Senp5, Spp1, Sgpp2, Shd, Siae, Slc10a4, Slc13a2, Slc18a2, Slc22a5, Slc25a15, Slc37a2, Slc39a13, Slc45a1, Slc45a3, Slc4a9, Slc6a16, Slc6a3, Slc9d1, SLCO1B3, Slfnl1, Snapc5, Sncg,
Snrnp48, Sord, Sp1, Spem1, Spn, Spsb2, Stard9, Steap2, Surf2, Sv2c, Tacc3, Taf5, TAS2R16, Teddm1a, Thada, Ticam1, Timm8a1, Tmem208, Tmem81, Tnfsf14, Togaram2, Trim7, Trmt11, Trnt1, Tsen15,
Tsfm, Tspan12, Ttbk2, Ttc23l, Ttc9c, Ttf2, Ttn, Txnrd3, Tyms, Ube2v2, Ubfd1, Ubxn8, Ufsp2, UGT1A4, Upf2, Usp5, Usp8, Uspl1, Vav1, Vma12, Vps33b, Wasf3, Yes1, Zfp14, ZNF275,
ZNF395

Down-regulated or lower (300):
Cenpp, Slc12a4, Thbs2, Glod5, Htr7, G2e3, Cplx4, Myoz1, Sstr5, Popdc2, Parp9, Zranb3, Ccnyl1, Dars2, Hes5, Gpr149, Myl2, Tceanc, Stoml3, Egfr, Kcne5, Wfdc9, Pcdhga6, Krt24, Cd28,
Pcdhga4, Aqp2, Amotl2, Mid1, Mzf1, Bcdin3d, Slc22a6, Etv4, Axin2, Sptlc3, Tm2d2, Foxs1, Gbp5, Or2t6, Crym, Or2t1, Yipf7, Rbpms, Slc4a1, Il1rap, Ly6g5c, Proc, Kcnu1, Syt5, Tas1r2,
Trat1, Phex, Sema3a, Gabrg3, Cdx2, Rnft1, Hlf, Has1, Myh3, Cacna1s, Nrk, Cnot8, Apool, Mthfs, Kcnq4, Brpf3, Fiz1, Usp46, Gab3, Nr3c1, Pof1b, Nemp2, Ctdsp1, Cd300lb, Calhm4,
ADH1C, Hscb, Sack1a, Gtf2a1, Cacng4, Cryl1, Mstn, Catsper1, Cd36, Nkain3, Ermap, Angel1, Pard3b, Ctsz, Kcnmb1, Necap2, Tekt5, Rnf169, Sycp1, Plcb2, Cldn10, Egfl6, Islr2, Hltf, Med6,
Kmo, Tmem236, Slc16a7, Tm4sf4, Shbg, KIF4A, Ptprr, Taar6, Tcp11x2, Ly96, Dtx2, Adamts20, Alkbh1, Cdca2, Tlr6, Eif4ebp1, Exph5, Ddx3y, Cox7a1, Rhbg, Spmip8, Plek, Spata24, Mgat4a, Dpyd,
Zfp354a, Otop1, Arid5a, Mcm6, Ldlrad3, Tmem185b, Tmem100, C20ORF194, Fndc3b, C1qtnf3, Ada, Alox12, Unc5c, Rs1, Gldc, Tnrc18, Slc68a1, Rnf20, Zdhhc18, Pla2g10, Lrrc18, Rbm4b, Or51a7, C8ORF74, Frzb,
Drc5, Atp5mc1, Efhc1, Foxo1, Pnrc2, Lrrc66, Ppat, Foxr1, Ildr1, Or8i2, Irf7, Ntrk1, Gna14, Mapk15, Ubtd2, Tnfsf15, Nras, Adra2a, Itga8, Itgb3bp, Mcoln2, Trdn, Prkaa2, Wt1, Dpep1,
Pdzrn3, Pde7b, Fgfbp3, Calml4, Zfp608, Cep57l1, OR1I1, Mis18bp1, S100a6, Mpzl1, Bik, Irf1, Dctpp1, Fmo5, Skap1, Fignl1, Arhgap17, Tom1l1, Klk12, C11ORF85, Heca, Egfl7, Hrh1, C2ORF80, Mrgprx2,
C1ORF53, Prkcq, Arhgap28, Txnip, Smad3, Lhx6, Pcdhgb2, Ghrh, Glb1l2, Mpped2, Cd300e, Loxl4, Nlrp3, C6ORF211, Cd37, Slc7a11, Magt1, Kcnk4, B3gnt2, Srpk3, Nid2, Ifit1bl2, Sardh, Gzma, Zbtb8a,
Slc1a3, Mgst1, Tcp11l2, Txndc2, Piwil4, Jrk, Socs6, C1ORF162, Lrrc30, Lsm2, Atp10b, Ttll3, Pla2g2d, Tmem52, Ndp, Or1d2, Fbn1, Il18, ZNF184, Sdr42e1, Npr1, Trpv2, Calhm6, Rem2, Il17re,
Dkk1, ZNF408, Zfpl1, Myo1e, Apex2, Cdk19, Bcl2l11, C12ORF60, Alpi, Fyco1, Scnn1a, Gpr151, Ednrb, Wfdc8, Foxi3, Nlrp2, Il18rap, Fbxo6, Rrh, Csf3, C3ORF52, Frmd6, Rgmb, Zic1, Muc15,
C1qb, Ttc16, Nol4, Myl12b, Tgfb1i1, Pus3, C1ORF112, Hal, Galnt7, Ecm2, Crispld1, Eya2, Alas2, Fbn2, Rmnd5b, Htr5a, Abcb4, Spata1, Mei4, Polr2g, Vegfc, Baiap2l2, Tox, Matn3, Kcnmb2

Set: pararubral nucleus, m1 part
